# neurexin clustering involved in presynaptic membrane assembly

Organism: Homo sapiens
Source: Gene Ontology annotations
Aspect: biological process
Evidence codes: ISS sequence or structural similarity

The receptor clustering process involved in assembly of the presynaptic membrane in which neurexins are localized to distinct domains in the cell membrane. Neurexins are synaptic cell surface proteins which act as cell recognition molecules at nerve terminals.

Genes annotated directly (1):
- NLGN1 (neuroligin 1): involved in, ISS

Identifier: GO:0097115
Synonyms: presynaptic neurexin clustering
Parent terms: is a receptor clustering; part of presynaptic membrane assembly
